Organism: Macaca mulatta
Source: Gene Ontology annotations
Aspect: molecular function
Evidence codes: IBA biological aspect of ancestor; IEA electronic annotation

Genes annotated directly (1):
- GSS: enables, IEA; IBA

GO term: glutathione synthase activity
Catalysis of the reaction: L-gamma-glutamyl-L-cysteine + ATP + glycine = ADP + glutathione + 2 H+ + phosphate.
Identifier: GO:0004363
Parent terms: is a acid-amino acid ligase activity; is a non-ribosomal peptide synthetase activity
